Transcription factor: ZNF74 (zinc finger protein 74)
Species: Homo sapiens
Database: ChEA3 tissue library, ovary
Content: genes co-expressed with the factor in samples of this tissue

Co-expressed genes (300):
PI4KA, CRKL, KIR2DS1, CCL26, KIR2DL5A, ISX, VN1R48P, CLCA1, DEFA9P, SNAP29, DEFA8P, HIGD1AP11, SPINK1, RP5-1155K23.4, PI4KAP2, APOL5, GAS2L1P1, IL4, TFF1, GPC3, HIC2, RP11-643A5.1, CCPG1, SERPIND1, MAGEA2,
TFF2, USP44, MYO18B, S100P, PRSS2, ENPP7P3, TCEA1P3, ALDH1A1, SLC9A3, KLHL22, HSPA8P13, TREHP1, TSPAN8, RP11-489M13.3, CPA2, INHBE, RP11-361F15.5, MID1IP1, ATF5, KLK1, HNRNPFP1, CDH12, SLC7A2, TOX3, CTD-2005D20.1,
AC016717.1, ENPP7P11, NUDT4, ST6GALNAC1, HMGB3P31, DPPA3, DUXAP2, RETREG1, REG4, MTCO3P44, PROM1, HSD17B2, MTND4P9, PI4KAP1, AF228730.8, QSOX1, RP11-12L8.2, FMOD, THAP7, AC142525.1, HMX3, RP11-295D4.7, MTND4LP22, L1TD1, RNASE12,
URAD, FOXA2, AC011513.3, TRIB3, NUDT4B, NUDT4P2, LZTR1, RP4-738P11.3, HYOU1, FOXA3, MAGEA12, NR1H4, A4GNT, TCN1, IDH1, SLC43A1, VCX2, UGT1A8, RP11-569G9.7, AC103563.3, RP11-507F16.1, SNRPEP5, PIERCE2, PTPRH, ABCC1,
RNF186, TIMP3, RP11-614F17.1, KITLG, RP11-486O13.5, ANXA10, SCARF2, RP11-655G22.2, AC092566.1, PPP1R2P10, GSTA1, SOX21, HEG1, GFPT1, IGDCC4, RP11-21I4.3, RP11-443P15.2, SLC38A5, GU182339.12, GU182347.12, MEGF9, TUFMP1, SYTL5, KARS1P2, TMEM45B,
CTD-2224J9.4, RP11-568A7.1, RP11-403F21.4, SLC7A11, AKR1C2, HK2, SRXN1, ZFPM1, AC008171.1, SESN2, FAM107B, AF277315.13, PGD, CEBPG, BCRP5, GAS2L1P2, TLN2, AC006960.5, RP11-5O23.1, RP11-30H9.1, FOXQ1, SEL1L3, SLC22A15, GU182357.6, HOXC11,
TNFRSF9, SLC51B, MUCL3, GTPBP2, CBX4, GALR3, GU182353.5, CEP72, ZDHHC7, GYG2, AC004129.7, GCLC, LRRC31, SNTB1, SPTBN1, MED15, KCTD15, ERRFI1, SLC1A1, KIR2DL5B, ADCY6, CABYR, NFE2L1, CADM4, SLC3A2,
CNNM3, PNMA6A, POU2AF2, UNC93A, VN1R71P, SYNPO, RPS6KA3, PRL, RUNX1, IKBKG, TBC1D16, CTD-2134P3.2, HMGB3P20, DUSP9, EXOC3, CYP26B1, ASNSP1, SLC1A5, DYNLT3P2, B4GALNT4, SH3BP4, NIPA1, SEMA6D, TXNRD1, RP4-595K12.2,
FZD5, FOXF2, FLNA, TMEM156, HNF1A, ADAMTS10, SH3RF3, PCSK6, CYP1D1P, RAB43, KCNN1, UGT1A3, H2AC25, ERICH2, MAGEA3, RPL31P59, ISYNA1, RP11-303G3.6, MATN3, SLC25A36, RP5-935K16.2, CEBPA, MYBPHL, REPIN1, RHOXF1P2,
SLC45A4, WWC3, AIFM2, CASK, ABHD8, MCFD2, DGCR8, SQSTM1, TFPI, MIB2, ZNF786, LRP5, PVR, RP11-113C12.4, DSCR4, SAMD5, HSPA8P17, ZNF48, CACHD1, POFUT1, CHN2, HIRA, BAHD1, MBNL2, C1GALT1P2,
PLAGL2, BPIFB1, MAFG, ASB12, HES6, GGT7, NUDT9, ULK1, IL17B, ZNF768, CCDC97, LRPAP1, MAGEA6, KLHL5, SEPTIN14P4, UGDH, NPC1, RP11-26J3.4, MXRA8, SEMA4G, FURIN, TRIM50, ITIH2, ATP11A, PKD1P1,
GTF2F1, FAM43A, TMEM92, RTN4R, DVL3, RIPPLY1, BTBD2, RUSF1, RIOK3, PTGR1, PLTP, TP53INP1, P2RX1, GOLGA2P7, PHF2P2, SP8, NEURL4, IGLVIVOR22-1, ASPNAT, MUS81, KRT8P27, AJUBA, RP11-566K19.11, ZFHX2, RP11-118B18.3
